taxanes
Homo sapiens, DGIdb

Targets (10):
- ABCB1 (ATP binding cassette subfamily B member 1): PharmGKB
- ATP7B (ATPase copper transporting beta): PharmGKB
- CYP4X1 (cytochrome P450 family 4 subfamily X member 1): PharmGKB
- GSR (glutathione-disulfide reductase): PharmGKB
- GSTM1 (glutathione S-transferase mu 1): PharmGKB
- GSTP1 (glutathione S-transferase pi 1): PharmGKB
- NR1I2 (nuclear receptor subfamily 1 group I member 2): PharmGKB
- NR1I3 (nuclear receptor subfamily 1 group I member 3): PharmGKB
- SCN10A (sodium voltage-gated channel alpha subunit 10): PharmGKB
- UGT2B7 (UDP glucuronosyltransferase family 2 member B7): PharmGKB
